# negative regulation of aortic smooth muscle cell differentiation (GO:1904830)

Organism: Homo sapiens
Source: miEAA, GO Annotations mature

microRNAs (1):
hsa-miR-21-5p
